regulation of synapse maturation
Canis lupus familiaris, Gene Ontology annotations

Any process that modulates the extent of synapse maturation, the process that organizes a synapse so that it attains its fully functional state.

Identifier: GO:0090128
Parent terms: is a regulation of developmental process; is a regulation of synapse organization
Regulates: regulates synapse maturation
Child terms with annotated genes: positive regulation of synapse maturation (5); negative regulation of synapse maturation (2)
Aspect: biological process
Evidence codes: IEA electronic annotation

Genes annotated directly: involved in, IEA (9):
ADGRB3 AGO2 C1QL2 DLGAP4 FGF22 NEFL NRN1 SEMA7A SNX27

Further genes annotated to more specific terms (6):
- ANAPC2 (anaphase promoting complex subunit 2)
- ARHGEF15 (Rho guanine nucleotide exchange factor 15)
- CDC20 (cell division cycle 20)
- DAB2IP (DAB2 interacting protein)
- NEURL1 (neuralized E3 ubiquitin protein ligase 1)
- NEUROD2 (neuronal differentiation 2)
